Transcription factor: DRAP1 (DR1 associated protein 1)
Species: Homo sapiens
Database: ChEA3 tissue library, colon
Content: genes co-expressed with the factor in samples of this tissue

Co-expressed genes (300):
TBCB, PRPF31, POLR2E, UBE2I, NEDD8, RANGRF, AKT1S1, AP2S1, SCAF1, BANF1, POLR2F, SF3A2, PSMD4, METTL26, SNRPC, TUSC2, RNF25, SNAPC2, PRPF19, BCL2L12, PFDN6, SLC75A1, CLPTM1, EMC6, PSMD8,
TIMM10, TMUB1, TBCA, ADRM1, COPS6, SNRPA, RPUSD1, CHLSN, DPM2, PSMB6, NHP2, KXD1, POLR2J, B3GAT3, RIN1, BABAM1, GTF3C5, MRPL2, YIF1B, RAD23A, RNASEK, MRPL11, PIAS4, WRAP53, UBL7,
PDCL3, USB1, CHTF18, PAM16, NUDC, RANBP3, CPSF4, TRMT2A, EXOSC5, DDX49, WDR18, MAGOH, BBLN, DGUOK, ELK1, XRCC1, REXO4, EIF4EBP1, UBQLN4, COPS9, PRCC, MCRIP1, TWF2, DDX56, SNX8,
UBALD1, EMD, POLR2I, MRPL43, NDUFS5, SEM1, HAUS7, SNU13, UBL4A, DGCR6L, SARNP, DDX41, CMTM7, PSMC4, GPANK1, POLD2, EWSR1, NDUFA11, LSM6, FXYD5, FLYWCH2, DHX16, SGTA, UBE2C, PSMD2,
COPS7A, CCDC86, ZNF428, HMCES, SMG9, SRP14, URM1, CHCHD6, C11orf98, MOSPD3, STOML2, MRPS12, NDUFB11, COA4, GAR1, NUP62, DOHH, PSMB3, MAPKAPK3, ARL3, NABP2, TOMM5, MAP1S, ZNF593, KRT10,
ZNRD2, ERCC1, RBX1, ENY2, PRPS1, CCDC167, HSBP1, RTL8A, TARBP2, EEF1E1, MIIP, SWI5, BORCS8-MEF2B, ZNF574, DOLK, DYNLRB1, CHAC2, DCTN3, DCAF15, TRAPPC1, MRPL40, SBDSP1, SAAL1, DOK1, CDCA3,
TELO2, HMOX2, TK1, NELFE, TRMT1, KPTN, DDX12P, NFKBIB, NDUFA8, PPP4C, PPIH, PSMB2, SS18L2, LYPLA2, UBL5, TMEM70, METTL13, HARS1, BCCIP, KLC2, CARD19, RRM2, RPA3, EMP3, LSM3,
BRMS1, DCUN1D5, ZBTB17, NDUFB10, CACTIN, UBE2T, SUGP1, TMEM161A, NCDN, CDC26, PBDC1, MCTS1, DDA1, PPAN, UBA52, EIF2B1, PHLDA2, CDK9, MRPL33, STX5, MLST8, COPE, TRAPPC2L, C19orf53, JOSD2,
ZNF408, CIAO2B, JPT1, GPR137, PDCD5, AARSD1, KDELR1, PAFAH1B3, ZBTB45, ST6GALNAC4, TRABD, MEN1, CDPF1, CKS1B, GPATCH3, TSSC4, FRG1, R3HCC1, ATP6AP1, SF3B5, PIN1, EIF3G, SZRD1, EMC4, MRPL24,
TBL3, CEP131, ATP5MF, GNL1, POLR2K, ADIPOR1, FHOD1, MED22, CHCHD1, MED25, MRPS11, RGS10, SERPINH1, NOL7, BRK1, UQCC3, TIMM13, ZFPL1, RNASEH2C, GPN3, OSGIN1, NOP10, GLRX2, PARK7, SSNA1,
BACC1, TFPT, LAS1L, PPP1R7, C20orf96, MRPL21, HTRA2, MED16, MRPL51, ARL6IP6, LAGE3, C1orf52, YDJC, MRFAP1L1, MRPL17, GTF2E1, GSTO1, PFN1, ZNF580, SLC10A3, NUDT2, BID, ACD, FKBP2, JMJD7,
CCDC12, PRKAR1B, MIER2, TBP, MRPL12, MRPS21, GADD45GIP1, QDPR, FLAD1, PRR7, CPSF7, PEX14, OGFOD1, NUBP1, PDAP1, TTLL4, VCF1, ACYP1, BLVRA, S100A13, NPRL2, MRPL53, RPS28, ATP5F1E, UBE2E2
